Organism: Rattus norvegicus
Source: miEAA, GO Annotations indirect mature

microRNAs (74):
rno-miR-138-5p, rno-miR-190a-5p, rno-miR-185-5p, rno-miR-378a-3p, rno-miR-21-3p, rno-let-7a-5p, rno-miR-499-5p, rno-miR-376b-5p, rno-miR-92a-3p, rno-miR-146a-5p, rno-miR-144-3p, rno-miR-34a-5p, rno-miR-181a-5p, rno-miR-132-3p, rno-miR-450a-5p, rno-miR-181c-5p, rno-miR-25-3p, rno-let-7b-5p, rno-miR-206-3p, rno-miR-133b-3p, rno-miR-203a-3p, rno-miR-222-3p, rno-miR-423-3p, rno-let-7d-3p, rno-let-7i-5p,
rno-miR-98-5p, rno-miR-27b-3p, rno-miR-21-5p, rno-miR-16-5p, rno-miR-10b-5p, rno-miR-141-3p, rno-miR-290, rno-miR-351-5p, rno-miR-30b-5p, rno-miR-29a-3p, rno-miR-382-5p, rno-miR-9a-5p, rno-miR-216a-5p, rno-miR-221-3p, rno-miR-124-3p, rno-miR-17-5p, rno-miR-92b-3p, rno-miR-27a-3p, rno-miR-378a-5p, rno-miR-29b-3p, rno-miR-34a-3p, rno-let-7d-5p, rno-miR-133a-3p, rno-miR-129-5p, rno-miR-1-3p,
rno-miR-23b-5p, rno-miR-30e-5p, rno-miR-338-3p, rno-miR-30c-5p, rno-miR-103-3p, rno-miR-223-3p, rno-miR-30c-1-3p, rno-miR-134-5p, rno-miR-30a-5p, rno-miR-212-3p, rno-miR-664-3p, rno-miR-26a-5p, rno-miR-434-3p, rno-miR-150-5p, rno-miR-139-5p, rno-miR-19b-3p, rno-miR-125a-5p, rno-miR-320-3p, rno-miR-145-5p, rno-miR-26b-5p, rno-miR-107-3p, rno-miR-15b-5p, rno-let-7c-5p, rno-miR-200a-3p

microRNA set: aging (GO:0007568)
